Immunodeficiency 126
Homo sapiens, Rat Genome Database disease ontology annotations

A susceptibility to immunodeficiency conferred by homozygous or compound heterozygous mutation in the PTCRA gene on chromosome 6p21.

Identifier: DOID:9007961
Synonyms: IMD126; IMMUNODEFICIENCY 126, SUSCEPTIBILITY TO
Parent terms: is a primary immunodeficiency disease
Evidence codes: IAGP association of genotype and phenotype

Genes annotated directly (2):
- BCL11B (BCL11 transcription factor B): IAGP from ClinVar PMID:25741868
- PTCRA (pre T cell antigen receptor alpha): IAGP from ClinVar; IAGP from OMIM
